Organism: Homo sapiens
Source: Harmonizome dataset PFOCR Pathway Figure Associations 2024
Set type: pathway
Association: protein-pathway associations extracted from figures in published literature
Measurement: association by literature curation

Genes (13):
RXRA, JUNB, ELK4, EGR1, CTNNB1, EBP, RARA, VDR, CREB1, MAX, CEBPA, SP1, MYC

Gene list: PMC2673912__F8
Activin Modulates the Transcriptional Response of LBT2 Cells to Gonadotropin-Releasing Hormone and Alters Cellular Proliferation (Pathway Figure Optical Character Recognition, )
Study: PMC2673912
Link: https://pfocr.wikipathways.org/figures/PMC2673912__F8.html
